microRNA set: GO0048812 neuron projection morphogenesis
Species: Mus musculus
Database: miEAA, miRWalk GO mature

microRNAs (23):
mmu-miR-15a-5p, mmu-miR-301b-3p, mmu-miR-24-3p, mmu-miR-181a-5p, mmu-miR-324-3p, mmu-miR-34b-5p, mmu-miR-1a-3p, mmu-miR-30a-5p, mmu-let-7b-5p, mmu-miR-26a-5p, mmu-miR-7b-5p, mmu-miR-425-5p, mmu-miR-190a-5p, mmu-miR-758-3p, mmu-miR-17-5p, mmu-miR-340-5p, mmu-miR-30e-5p, mmu-miR-297a-5p, mmu-miR-206-3p, mmu-miR-223-3p, mmu-miR-541-5p, mmu-miR-136-5p, mmu-miR-124-3p
